Organism: Homo sapiens
Source: Enrichr library ARCHS4 IDG Coexp
Set type: genes whose expression correlates most with the named gene across public RNA-seq samples
Resource: http://amp.pharm.mssm.edu/archs4

Genes (299):
AC007906.1, YWHAQ, KCNB2, NMNAT2, DISP3, BEX2, DENND6B, ASTN1, NCAM1, ATP6V1G2, PRR36, MAPT, CTXN1, CRMP1, GKAP1, DIO3, BEX4, RP11-325O24.5, FBLL1, PAK5, TTC3, FNBP1L, KCTD7, KIF1B, PAFAH1B3,
MAPK10, KIAA1549, NDFIP1, ELOVL4, MEX3A, PTPRO, BMERB1, ANKRD12, PCDHB2, SCOC, INSM1, KIFAP3, GAP43, NCAN, DPYSL4, ANKRD46, TRIM46, MLLT11, TAGLN3, NYAP1, DPYSL5, LHX5, PRRT2, HNRNPA1P29, CDK5R1,
DCHS1, RGMB, SDCBPP2, TMEM59L, INSM2, PKIA, ELAVL3, POU3F3, SLIT1, SCN3A, TMEM35A, RIMS2, FXYD6, TMEM178B, KIF21A, HSD11B1L, GSTA4, ZCCHC12, APBB1, MAGED4B, REEP2, HMGCLL1, LUC7L, NREP, DNER,
FEZ1, BLCAP, UNCX, RALGPS1, APC2, RUNX1T1, ACTL6B, SCN3B, CACNB3, MYT1L, PPFIA2, GNG3, SARM1, CCDC88A, SRGAP3, SYT11, SEPTIN3, GABRA3, CAMSAP3, PLPPR2, SLC22A17, ANK3, GNG4, LRRC55, MATCAP1,
MARCKSL1, TUBB4AP1, SGIP1, LY6H, ELAVL2, PFN2, PSMD10P1, CHST8, ATAT1, RHBDD2, GABRB3, STXBP1, ATCAY, CHRNA4, HSDL1, PRDX2, ARK2C, NFASC, ZNF821, CELF4, GDAP1L1, LHX1, SYT1, MACROH2A2, INA,
PCDHB4, SMPD3, PLEKHA6, TERF2IP, DPYSL3, NSD3, ANKS1B, ATP6V0E2, KIF3A, PPP1R3E, JPT1, MPP3, TUBB3, PGM2L1, STMN1, MSANTD3-TMEFF1, LINGO1, MAP1B, PODXL2, PAK3, NOVA1, SPX, IGLON5, TUSC3, CELSR3,
ACOT7, GPRIN1, KCTD13, FKBP1B, GALNT8, AL354828.2, RP1-76C18.1, B4GALNT1, MAGED1, PHF21B, ZC3H13, GNAO1, RTN1, KALRN, AC073410.1, NECAP1, CYP17A1, TRIM2, SBK1, NLGN3, MAGI2, LRFN5, KIF5C, ADGRL3, GPHN,
ST8SIA2, ZFTA, KIDINS220, UBE2R2, RUFY3, STMN3, REEP1, NSG2, PCBP4, ROBO1, CARMIL3, CCDC184, BASP1, GDAP1, SERP2, ELAVL4, APLP1, DDAH2, SLITRK1, DCTN3, TTC9B, OFD1P7Y, RALYL, DPF1, KLHL17,
MAP2, USP11, PTPRN2, ARVCF, FIMP1, PCSK1N, ZC2HC1A, B4GALNT4, CSRNP3, MPP2, NACAD, WASF1, REM2, CTNND2, TMEM121B, FAM110B, SOX12, ARHGAP33, TUBB2B, SEZ6L2, GDI1, RBFOX2, UCHL1, C1QL4, DIRAS1,
MAPK8, TRO, L1CAM, CELF3, GPC2, MAP6, NDN, SSBP3, MAST1, KLC1, ISLR2, GRIA2, XKR4, XPR1, PIK3R3, NAP1L3, PNMA1, STMN2, CNTFR, CELF5, RAB3A, TCAF1, MYT1, ATL1, KLHL35,
KIF3C, GNG2, FAM171A2, BRSK2, LRRC24, TBR1, IP6K2, TMEM169, NGRN, PNMA8A, BEX1, RP5-878I13.1, TCEAL5, NICOL1, AGAP1, CXXC4, KIAA0408, RAB6B, SOBP, RP11-283C24.2, LHX2, SHISA7, DRAXIN, PTPN5, KIF21B,
CNIH2, MYO16, MORN4, MAGED4, NOL4, GPM6A, ENO2, PJA1, LIN7B, CTNNA2, PALM, SVOP, FAXC, DLGAP4, NRXN3, SV2A, C20orf202, GRIA1, TUBA1A, RTN3, STMN4, RP11-252O18.3, TUBB2A, LLNLF-187D8.1

Set: HCN3 IDG ionchannel ARCHS4 coexpression
